neuromuscular disease
Xenopus tropicalis, Alliance of Genome Resources disease annotations

A neuropathy that affect the nerves that control the voluntary muscles.

Identifier: DOID:440
Synonyms: neuromuscular diseases; NEUROMUSCULAR DISORDER
Parent terms: is a musculoskeletal system disease; is a neuropathy
Child terms with annotated genes: congenital hypomyelinating neuropathy (3); muscular disease (794); Charcot-Marie-Tooth disease (113); motor neuron disease (235); neuromuscular junction disease (65); chronic fatigue syndrome (16)
Further genes annotated only to more specific terms: 1044
Evidence codes: IEA electronic annotation

Associated genes (15):
- camk2a (calcium/calmodulin dependent protein kinase (CaM kinase) II alpha): implicated via orthology, IEA based on CaMKII (Dme)
- camk2b (calcium/calmodulin dependent protein kinase (CaM kinase) II beta): implicated via orthology, IEA based on CaMKII (Dme)
- camk2d (calcium/calmodulin dependent protein kinase (CaM kinase) II delta): implicated via orthology, IEA based on CaMKII (Dme)
- camk2g (calcium/calmodulin dependent protein kinase (CaM kinase) II gamma): implicated via orthology, IEA based on CaMKII (Dme)
- dhx16 (DEAH-box helicase 16): implicated via orthology, IEA based on DHX16 (Hsa)
- gdnf (glial cell derived neurotrophic factor): marker via orthology, IEA based on Gdnf (Rno)
- gpi (glucose-6-phosphate isomerase): implicated via orthology, IEA based on GPI (Hsa)
- LOC100494817 (transient receptor potential cation channel subfamily V member 4): implicated via orthology, IEA based on TRPV4 (Hsa)
- nemf (nuclear export mediator factor): implicated via orthology, IEA based on Nemf (Mmu), RQC2 (Sce)
- nrcam (neuronal cell adhesion molecule): implicated via orthology, IEA based on NRCAM (Hsa)
- rfc4 (replication factor C subunit 4): implicated via orthology, IEA based on RFC4 (Hsa)
- trpv4 (transient receptor potential cation channel, subfamily V, member 4): implicated via orthology, IEA based on TRPV4 (Hsa)
- trpv4l (transient receptor potential cation channel, subfamily V, member 4 like, gene 1): implicated via orthology, IEA based on TRPV4 (Hsa)
- trpv4l.2 (transient receptor potential cation channel, subfamily V, member 4 like, gene 2): implicated via orthology, IEA based on TRPV4 (Hsa)
- trpv4l.3 (transient receptor potential cation channel, subfamily V, member 4 like, gene 3): implicated via orthology, IEA based on TRPV4 (Hsa)
